Transcription factor: TAL2 (TAL bHLH transcription factor 2)
Species: Homo sapiens
Database: ChEA3 tissue library, pancreas
Content: genes co-expressed with the factor in samples of this tissue

Co-expressed genes (300):
PGA5, AGL, PCDHB5, TDRD7, PRTG, APOA2, UBTD2, TF, C5, CTNNB1, PGA4, NEUROG3, HAO2, APOC1, AMOT, MTTP, GLDC, FNBP1L, SELENOP, SMLR1, TRIM71, TMTC4, FLRT2, AKR1D1, ANGPT2,
CDH2, GTF2IP4, NR6A1, FLRT3, ELMOD2, ATXN7L3B, SERPINC1, TP53INP1, FBN3, APOB, ZNF260, ZNF560, SP8, PABPC4L, FGA, IPO5P1, TRIM24, SOAT2, ODC1, FAT3, ADAMTS9, PLEKHA8, APOE, ARHGAP42, SMARCAD1,
IGF2BP1, BNIP3P9, LAPTM4B, H3C12, PLA2G12B, SLC22A7, SOX4, FREM2, NCAPD2P1, LRP6, CNTNAP4, CLDN19, UNC5C, UNC93A, FGG, CPN1, DPP10, LIN7A, GUCY1A2, APOA4, KIT, DSC2, DCAF12L2, LIN28B, RELN,
FZD5, OCLN, USP22, ADAMTS19, ZNF286A, FAM151A, NMRK2, FABP1, ZNF561, AK4, ADGRA3, UBFD1, TMEM215, ANGPTL3, RP11-404G16.2, APOC3, FGB, HPX, AHSG, SERINC5, SERPINA7, ENTPD7, DCTN5, SIM1, DPYS,
AC243790.1, TMTC3, KDM5B, GRIP1, MYH10, TACR3, RPS3AP42, NNAT, F2, PUM1, UGT2B11, KLHL13, APOM, ROBO1, PCYOX1, GCNT1, HNF4A, APOC4-APOC2, ENAH, MAN2A1, DIPK2A, ARL5B, TMEM207, EPO, WLS,
CDH6, RP11-304C16.3, OTX2, KB-1572G7.5, OR4K7P, CASK, RP11-304C16.2, SORD, ACVR2B, GNS, ATP2B1, CAVIN4, RP11-359E7.3, CCDC141, PDGFRA, HYCC1, PXDN, SALL2, TENM3, ARMH4, NUAK1, CCNJ, GLUD1, XKRX, DSP,
NPY1R, MAGED4B, COL26A1, CNN3, H3C6, H1-5, EIF4EBP2, LAMA1, ACTC1, LRIG3, LL0XNC01-131B10.2, LRRTM1, APOA1, DIO1, DUSP16, LIN28A, SLC2A7, VTN, RP11-366M4.14, TBL1Y, ACSS3, JADE1, MAGEL2, MPZL1, TMEM144,
MARCHF11, TEAD2, MCC, AC104131.1, NRAS, DPY19L3, NPY5R, BMP2, SOX11, PGAM1P9, DCPH1, ZBTB39, ADH5, TRIL, AGO1, OR4E1, ARHGAP42P2, NUDT4, COL4A6, RAD23B, ZSCAN23, H3C8, RBP2, ZNF322, PCDHA10,
ZNF84, CDC42, CBX2, KLHL7, PRODH2, SPRING1, SPHKAP, SEMA6A, MFSD6L, ISX, MYL3, CRKL, PAPSS1, KDM6A, SLC17A3, KCTD8, CEMIP2, HMGCR, TLN2, BAALC, RARB, PROX1, PRCP, SLC2A3, ADGRL2,
SLC31A1, FOXA1, SESN3, IGF2R, KLHL9, PLSCR5, RIPPLY1, HUNK, SIKE1, GREB1, CYP7B1, ALDH18A1, RBM15B, IGFBPL1, MC3R, TEX101, INPP5F, SALL4, TET1, COPB2, TVP23C-CDRT4, TRPC4, UGDH, PRICKLE2, GJA1,
CASTOR2, AFDN, PROKR1, IDH1, B3GALT1, CGA, PCDHB2, SLC7A3, C6orf120, SCYL2, GATA4, SLC51B, MYOZ2, ZNF48, KCNH7, PWWP3B, TMEM200C, AK4P1, ASH2L, CSRNP2, IGSF1, ERLIN2, TAFA4, CTNNA1, APAF1,
CTNND2, UNC119B, DLL1, PLCL1, RTL9, LAMC1, CD164, G3BP2, ZNF214, TCAF1, RP11-415I12.2, DBN1, FIGNL2, DAB1, YTHDF3, FZD7, LDAH, HEPH, TLE1, EXD2, ZFP42, PTPRG, SLC22A6, SERPINA11, COPA
